# Acute low back pain

Organism: Homo sapiens
Source: DisGeNET, all sources
Class: Sign or Symptom

Score below 0.1, mostly text-mined (6):
- BDNF (brain derived neurotrophic factor)
- CRP (C-reactive protein)
- IL1B (interleukin 1 beta)
- IL6 (interleukin 6)
- FURIN (furin, paired basic amino acid cleaving enzyme)
- TNF (tumor necrosis factor)

UMLS: C0457950
